RDES
Homo sapiens, Harmonizome dataset CCLE Cell Line Gene CNV Profiles

Set type: cell line
Association: gene-cell line associations by copy number variation of gene across cell lines
Measurement: copy number variation by microarray

High copy number (277):
GALNT2 AHI1-DT RPRD1A SOAT1 SLC6A13 KIF1B AXDND1 FAM157A LRBA LAP3 UGT2B17 ADAM3A PRR5 UQCC3 CSKMT UBXN1 C11ORF48 SNORA57 CBLIF OR4D11 OR4D9 OR4D10 SLC22A6 MS4A8 OR5A2
OR5AN1 OR5A1 OR4D6 LRRN4CL GANAB INTS5 MRPL16 TUT1 ROM1 EEF1G B3GAT3 EML3 MTA2 TCN1 MS4A2 OOSP2 MS4A3 OR10V2P GNG3 MS4A10 MS4A15 SCGB1D1 SCGB2A1 SNHG1 SNORD26
SNORD31 SLC3A2 SNORD29 SNORD30 SNORD28 CHRM1 SNORD25 SNORD22 SNORD27 SLC22A8 STX5 MS4A6E MS4A14 MS4A7 LINC00301 MS4A5 MS4A12 MS4A13 INCENP MS4A1 STX3 TKFC TMEM138 CYB561A3 DDB1
OR10V1 PGA3 DTX4 MPEG1 TMEM216 MIR3162 CPSF7 FAM111A FAM111B BSCL2 SLC22A24 MS4A6A SCGB1D4 CD5 SLC15A3 TMEM109 VPS37C CD6 PRPF19 TMEM132A ZP1 CCDC86 PTGDR2 HBS1L SCGB1D2
OR6Q1 NXF1 WDR74 MS4A4A PGA4 OSBP PATL1 GLYATL1 OR9I1 OR9Q2 BTBD18 SELENOH TMEM223 TMEM179B TAF6L P2RX3 OR9Q1 SLC43A1 RTN4RL2 OR5B17 PRG2 POLR2G SDHAF2 OR5B3 OR5B2
OR5B12 LRRC10B SYT7 MIR4488 OR5B21 SAXO4 RPLP0P2 APLNR VWCE OR10W1 HNRNPUL2 OR1S2 OR1S1 OR10Q1 GLYATL2 AHNAK GLYAT CNTF TIMM10 ZFP91 ZFP91-CNTF SSRP1 CNOT12 SCGB1A1 PRR5-ARHGAP8
SLC22A25 PRG3 CTNND1 PGA5 SLC43A3 REXO2 LPXN MED19 UBE2L6 OR8B4 TMX2 LRRC55 ZDHHC5 SMTNL1 HNRNPUL2-BSCL2 SCGB2A2 NXPE4 NXPE1 TTC9C SERPING1 CLP1 LMTK1 DAGLA MYRF-AS1 OR8D4
OR6X1 OR6T1 OR4D5 TMEM225 OR6M1 OR10S1 MYRF OR8B3 OR8B2 SLC22A10 MIR100 MIRLET7A2 OR8B8 RBM7 SFSWAP LRCOL1 P2RX2 OR8D2 NXPE2 OR10G7 OR10G4 OR10G8 OR10G9 RAB3IL1 YPEL4
MIR130A PGAM5 PXMP2 OR8G1 OR8G5 OR8D1 SLC22A9 FADS2 MIR1908 USP2-AS1 TMX2-CTNND1 OR5AK2 FEN1 MIR611 TMEM258 FADS1 TBCEL FTH1 BEST1 MMP17 POLE BLID PUS1 NOC4L DDX51
RNF26 C1QTNF5 MFRP FADS3 USP2 MCAM THY1 VWA5A OR5AK4P PLAAT4 LGALS12 ANKLE2 MIR4493 FYRD1 PANX3 LOC341056 HSPA8 BSX CLMP PLAAT2 MIR125B1 MIR100HG NECTIN1 GRAMD1B PLAAT5
SIK3-IT1 APOA5 LOC100130238 SNORA49 ULK1 EP400P1 EP400 GALNT9 SPA17 SIAE BACE1-AS BACE1 PRDX5 TRMT112 CCDC88B HTR3A GOLGA3 CEP164 SCN3B TMPRSS5 CLDN25 ZW10 CHFR PLAAT3 JHY
OR8B12 RNF214

Low copy number (669):
CT45A2 CT45A1 KLK1 TMEM277P TCF7L1 LOC100272216 GTF2H2C_2 GTF2H2C GUSBP3 CT45A3 NRCAM PCDH19 PARP2 RBFOX3 KRAS PSG1 GLIS3 PSG6 PSG7 PSG11 PSG10P TSPAN15 HS3ST4 RRAGA LOC100289650
SCARNA8 SNAPC3 FOXD4 RPS6 PLIN2 ABCC8 LINC01298 PALM2AKAP2 HAUS6 CER1 ALG1L2 PROM1 MIR3152 DENND4C ACER2 LINC01235 CAD SCAP MPDZ PSIP1 INSL4 ZDHHC21 RLN2 PRKCI LOC100128164
SAMD7 LRRC34 SEC62 ACTRT3 MYNN GPR160 CLDN11 TTC39B LOC389705 LRRC31 TERC PHC3 MIR101-2 LINC00583 INSL6 CCDC171 TYRP1 UHRF2 RANBP6 MIR4665 TPD52L3 IL33 MLANA ERMP1 SKIL
LRRIQ4 ZNG1A CD274 MIR569 SLC2A2 EIF5A2 VLDLR PUM3 KCNV2 VLDLR-AS1 SOX14 CLDN18 BRD10 DBR1 A4GNT RIC1 PDCD1LG2 SLC7A14 PLPP6 ZNF257 RNF7 GRK7 RASA2 RPL22L1 DMAC1
PRR23B FOXL2NB FOXL2 PRR23A TRIM42 MRAS ESYT3 PISRT1 BPESC1 GHSR CDC37L1 FAM86HP ATP1B3 PXYLP1 MGAT5 TMEM212 XRN1 ATR GLIS3-AS1 ECT2 RLN1 NME9 ARMC8 LURAP1L PIK3CB
MRPS22 PRR23C COPB2 RBP1 RBP2 CEP70 NCEH1 TNFSF10 RAP2B PAQR9 LOC100507389 SPSB4 SLC25A36 TRPC1 LOC100289361 GK5 CHST2 DOCK8-AS1 FAIM SLC9A9-AS1 DIPK2A NMNAT3 SSR3 TIPARP PA2G4P4
TIPARP-AS1 LINC00881 CCNL1 SPATA6L SLC33A1 LOC100507537 ADAMTSL1 DHX36 LINC02877 ARHGEF26 ARHGEF26-AS1 RUVBL1 PLS1 IL20RB LOC653712 RAB7A ACAD9 PTX3 RPN1 LINC01565 PLCH1 GPR149 DMRT2 MIR551B CNTLN
KCNAB1-AS2 LINC00880 LEKR1 SLC66A1LP SEC61A1 SLITRK3 TPRA1 MCM2 ERICH6 SIAH2 SERP1 EIF2A TSC22D2 TM4SF18 TM4SF1 WWTR1-AS1 TM4SF4 HPS3 GYG1 HLTF HLTF-AS1 CP C3orf36 B3GALNT1 ARL14
TNK2 LXN GFM1 SRPRB U2SURP TRIM59 SMC4 SCARNA7 MIR15B MIR16-2 C3orf80 MLF1 AGTR1 GMPS IFT80 DMRT3 DNAJB8-AS1 DNAJB8 GATA2 LOC90246 CFAP92 ATG10 MSL2 MISO1 KCNAB1-AS1
P2RY1 RFX3 TNIK ABTB1 MIR548AQ LOC646903 PFN2 SHOX2 MIR4797 DLG1-AS1 MIR3919 IL12A PODXL2 CLRN1 KBTBD12 PPP1R2 COMMD2 ANKUB1 PLD1 ACKR4 NPHP3 UBA5 PDCD10 LRRC77P MME
TRH TMCC1-DT CPA3 PLSCR2 PLSCR4 NMD3 SPTSSB RYK OTOL1 SLC51A SENP5 TFRC CDV3 BFSP2 TF GP9 OR4C46 KPNA4 SLC35G2 NCK1 AMOTL2 OR4A5 MIR4788 ANAPC13 KY
CEP63 GOLIM4 PLSCR5 DMRT1 MFN1 ZNF639 GNB4 KCNMB3 SPATA16 BDH1 SAXO1 CNBP RNF168 UBXN7 ZIC4 ZIC1 SMCO1 BCHE NRROS WDR53 CEP19 PIGX RAB43 FBXO45 PPP2R3A
ISY1 ISY1-RAB43 LINC00886 SI AADACP1 SUCNR1 GPR171 WWTR1 NUP210P1 TXNRD3 DLG1 OR4C3 SERPINI2 ZBBX SERPINI1 FLJ46066 SLC1A1 MCCC1 B3GNT5 LAMP3 MFSD1 ATP11B SNHG33 RPL35A DRC9
LMLN ANKRD18DP ZDHHC19 MAGEF1 HMCES COPG1 ABCC5-AS1 HTR3D DVL3 ABCF3 RARRES1 EIF2B5 HTR3E RHO H1-8 LINC01014 EFCC1 ZMAT3 DNAJC13 USP13 SLC24A2 MRPL47 NDUFB5 FYTTD1 PCYT1A
MIR922 DYNLT2B TM4SF19 TM4SF19-DYNLT2B PAK2 PLOD2 MYT1 RNF13 IGSF10 AADACL2 ASTE1 CLRN1-AS1 GPR87 OPA1-AS1 KLF15 C3orf22 CHST13 OPA1 TMCC1 OR4S1 OR4X1 OR4X2 OR4B1 WDR49 ACP3
HRG MBD4 SNORA7B CPB1 VEPH1 IFT122 SLCO2A1 MGC2889 PLAAT1 LINC00885 CAMK2N2 SNORD66 PSMD2 EIF4G1 ATP13A3 GP5 ATP13A3-DT CHRD THPO POLR2H CLCN2 HES1 FAM131A LINC00887 EPHB3
LOC647323 DPPA2P3 H1-10-AS1 H1-10 ALG3 VWA5B2 MIR1224 ABCC5 PARL MUC13 HTR3C PCOLCE2 TFDP2 NFIB MAP6D1 KCNMB2 ACTL6A MIR548I1 EHHADH-AS1 C3orf70 LOC220729 LSG1 FAM43A CRYGS AHSG
TBCCD1 FETUB TAF4 LOC253573 MIR5186 PIK3R4 COL6A4P2 ATP13A5 P2RY13 PLXNA1 UROC1 CFAP100 ZXDC ALDH1L1-AS1 MIR5704 NPHP3-AS1 TOPBP1 DCUN1D1 LRCH3 PLSCR1 ADIPOQ-AS1 ADIPOQ CPN2 ZBTB38 LRRC15
AP2M1 ROPN1B KLHL24 PLXND1 SNX4 OSBPL11 TTC14 MIR5092 HEG1 FAM86JP ALG1L1P ZBTB32 UPK1A-AS1 ETV2 UPK1A COX6B1 ATP4A TMEM147 LOC100506469 GAPDHS HAUS5 RBM42 PRODH2 HSPB6 PROSER3
LIN37 ARHGAP33 IGFLR1 U2AF1L4 PSENEN RUBCN EHHADH NMRAL2P SNORA63 SNORD2 SNORA4 MIR1248 SNORA81 RFC4 EIF4A2 FREM1 P2RY12 SNORA58 COL6A6 P2RY14 MIR5002 ALDH1L1-AS2 CHCHD6 SLC41A3 IGF2BP2-AS1
RPL32P3 MCF2L2 ECE2 UMPS SOX2 FFAR2 CCDC39 ZNF148 MGLL LRFN3 POLR2I WDR62 HCST TYROBP NPHS1 KMT2B EEFSEC AK3 LOC100507391 HAMP USF2 LSR TRA2B DNAJB11 LOC100506207
NUDT16 MRPL3 LOC339874 NUDT16L2P ATP2C1 ALDH1L1 CCDC14 ROPN1 RTP4 RPL39L SENP2 EFCAB12 DZIP1L TBCB COX7A1 ZNF565 ZNF146 SBSN ITGB5 MIR4789 DMKN KRTDAP MBNL1-AS1 LINC00578 VPS8
SLC12A8 MYLK-AS1 LOC100128682 ALKBH6 CLIP3 THAP8 SDHAF1 NFKBID APLP1 KIRREL2 FAM187B RSRC1 BNC2 NAALADL2 SST RTP2 LOC100131635 RTP1 MASP1 IGF2BP2 FXYD3 HPN CAPNS1 ZNF792 LGI4
FXYD1 SCN1B GRAMD1A FXYD7 HPN-AS1 GLDC HSPBAP1 SLC49A4 LOC100129550 CD86 GOLGB1 IQCB1 DNAJC19 SYNE4 LINC01192 RCL1 ACAP2 TPRG1-AS2 MIR5196 TMEM41A KNG1 MED12L TMEM207 MIR944 BCL6
MELTF-AS1 MELTF ACAD11 NPHP3-ACAD11 CCDC80 SLC35A5 GMNC SNAR-I CD200R1L FXYD5 LOC644189 FXR1 PEX5L DTX3L PARP14 ILDR1 PARP15 SLC15A2 MIR198 EAF2 LRRC58 HGD RABL3 NDUFB4 STXBP5L
GPR156 LINC00904 YEATS2 LPP-AS2 FLJ42393 CD200R1 TMEM44-AS1 CD22 CLDN1 CLDN16 SCHIP1 ETV5 TEX55 MYLK SYT13 UBE2Q2P16 LOC400685 ZNF599 WTIP SCGB1B2P SCGB2B2 ZNF181 ZNF302 ZNF30 NR1I2
OR5AR1 OR9G9 OR9G1 OR5AP2 OR9G4 MIR129-2 MIR670 FAM162A WDR5B KPNA1 MIX23 CSTA CASR KCTD15 ARGFX GTPBP8 CFAP91 RMP64 TMEM14EP
